# anisopoikilocytosis

Organism: Mus musculus (genes given as human orthologs)
Source: Harmonizome dataset MPO Gene-Phenotype Associations
Set type: phenotype
Association: gene-phenotype associations from phenotyping studies of knockout mice
Measurement: association by various assays depending on phenotype

A type of poikilocytosis characterized by the presence in the blood of erythrocytes of varying sizes and abnormal shapes. (Human Phenotype Ontology, HP_0004823)

Genes (18):
ADD2, AHSP, ANK1, BLM, CCNE1, CD59, EPB41, FERMT3, HEPH, PPP1R15A, RHBDF1, SAMD9L, SLC7A1, SPTA1, SPTB, STEAP3, TMPRSS6, VPS13A

Link: http://www.informatics.jax.org/searches/Phat.cgi?id=MP:0002641
